L3MBTL3 (L3MBTL histone methyl-lysine binding protein 3)
Homo sapiens, ChEA3 tissue library, osteoblast

Content: genes co-expressed with the factor in samples of this tissue

Co-expressed genes (300):
INPP5A, FZD4, FOXN3, ARHGEF7, SLC2A10, GRIK2, TTPAL, TECPR2, NID2, EIF2AK4, NEXN, MEIS3, LMOD1, MAP2, PXDN, NACC2, NFIA, PPP1R3D, FBH1, IRAG1, ANOS1, EHD3, MYO16, GRK5, PGAP4,
PLPP6, MAP3K1, ALDH2, KCTD21, DHRS7, AR, ADARB1, SPRY1, IFNGR1, ITPKC, OSBPL9, COL3A1, KLHDC8B, CUEDC1, MCU, FAM43A, PTK2, GSTT1, RBPMS, PHETA1, RHOJ, SLMAP, TLR2, ADGRA2, MPZL1,
ZNF425, FAR2, TBC1D2B, SLC39A11, TRIM5, ZHX2, GOLPH3, FBLIM1, HSPB8, SMPDL3A, BTRC, KLHL5, NCK2, GCNT4, DAAM2, SSR4P1, CACFD1, RTN2, SMIM10L2B, MAP6, MAP10, TMTC2, SLC24A3, ADAM23, ZFP92,
RP11-162P23.2, CSRP2, NID1, ELOVL5, NADK, SLC2A9, RASL11A, KLF9, AC093724.2, NUDT4B, NUDT4P2, PUM1, ZNF516, AKAP12, RP11-288H12.3, LRRC8A, POGLUT2, CDIN1, LGMN, ALPL, ECE1, SYPL2, ZHX3, CDIPT, DKK3,
ADAMTS9, LAMB1, RSPO3, GLUD2, KLF15, RGS4, PRICKLE3, TMEM184C, TES, TM6SF2, ADH6, MAB21L1, MBL1P, ZNF786, CTNND1, SHC3, TMOD1, ARHGAP20, PEX11B, PEDS1-UBE2V1, RHOBTB1, MAOA, ZNF319, SHROOM3, SMARCA1,
GNAI1, SLC38A11, FLT1, NXPH3, MAML3, MAGEL2, PNMA8B, TRIM35, IRS2, FKRP, TRIM32, ADH1A, GLCCI1, ALG2, DNMT3A, C1QTNF5, PABPC4L, NREP, FAM222B, AC073610.5, MAML2, ADAM19, PTCH1, MOSMO, ZNF703,
ADAMTS12, AKIRIN1, ASCC3, TMEM165, SEPTIN5, HSPA8P4, SAMD14, ZNF518B, ATP7B, PIK3R1, ATP2C1, GORASP1, ZNF362, ARHGAP24, BMF, MTOR, MORF4L2, ZBTB16, PALM2AKAP2, AL034550.1, VCL, ACTG2, AREL1, TIGD2, IGF2R,
RFTN1, PRICKLE2, ZNF746, EML5, STOM, CCDC126, CUX1, MAP3K5, TBC1D9, FBLN1, TMEM185A, WEE1, LRP1B, CYP7B1, NCK1, IL1R1, S1PR2, ZNF69, ADH5, S1PR3, SLC10A7, ZNF497, PRKAB2, LYN, UTP14C,
PLXNC1, KIF17, ZCCHC3, KCTD20, AC011295.1, SLC45A4, SRRM3, CCDC102A, WFS1, JPH2, PDK4, RP11-329A14.1, GGT5, VGLL4, FRAS1, MICAL1, RASL12, MEIS1, ARL8A, ACSS1, TADA2B, NBEA, EPHB6, FBXO6, POM121L3P,
COL1A2, SLC12A9, COL16A1, MID2, PAPPA, ELF1, TRIM6-TRIM34, SHROOM4, PCDH1, ATXN1L, PRR14L, DGCR2, IL6R, ITPKB, GBGT1, TPRA1, ITPR2, CFAP126, PRKG1, PPM1L, SLC35C1, PTK2B, AC234582.2, CCDC81, PGM5,
SLC20A2, BCL6, SOD3, ISL2, RAB5B, HSPB2-C11orf52, SNPH, POSTN, CEBPD, GRAMD1A, EDN1, RP11-630I5.1, FBLN5, APCDD1, DNAAF9, DAB1, GLIS1, WBP1L, RASL11B, COL5A2, ATXN7L1, ANO6, COL4A1, EPS8, ATP1A1,
TBKBP1, PRR5, PRMT9, SASH1, EHHADH, SIN3B, RASGRP1, TANC1, CHSY3, FOXK1, RP11-475E11.9, ADH1B, RP13-88F20.1, POU2AF3, NAPRT, BHLHE22, PIP5K1C, EEF1A1P4, CEP104, ACVRL1, DLG5, TNRC6A, MPHOSPH8, ARHGAP1, APBA1
